# Primary Ovarian Insufficiency 25

Organism: Rattus norvegicus
Source: Rat Genome Database disease ontology annotations
Evidence codes: ISO sequence orthology

An autosomal recessive disorder characterized by irregular menses followed by early menopause. Ovaries appear atrophic on ultrasound, with few to no follicles. Caused by homozygous or compound heterozygous mutation in the SPATA22 gene on chromosome 17p13.

Genes annotated directly (1):
- Spata22 (spermatogenesis associated 22): ISO from OMIM; ISO from ClinVar PMID:25741868

Identifier: DOID:9009258
Synonyms: POF25; Premature ovarian failure 25
Parent terms: is a primary ovarian insufficiency
